# decreased NK cell number

Organism: Mus musculus
Source: Mouse Genome Informatics, Mammalian Phenotype annotations of single-gene genotypes

reduction in the number of lymphocytes that can spontaneously kill a variety of target cells without prior antigenic activation via germline encoded activation receptors, and also regulate immune responses via cytokine release and direct contact with other cells

Genes whose perturbation gives this phenotype (96):
- Tusc2 (tumor suppressor 2, mitochondrial calcium regulator): Tusc2<tm1Avi>/Tusc2<tm1Avi> PMID:17318811
- Stim1 (stromal interaction molecule 1): Stim1<tm1.1Pg>/Stim1<+> PMID:31666234
- Ca6 (carbonic anhydrase 6): Car6<em1(IMPC)Ccpcz>/Car6<em1(IMPC)Ccpcz>
- S1pr5 (sphingosine-1-phosphate receptor 5): S1pr5<tm1Club>/S1pr5<tm1Club> PMID:21911833
- Sla2 (Src-like-adaptor 2): Sla2<em1(IMPC)Ccpcz>/Sla2<em1(IMPC)Ccpcz>
- Apc (APC, WNT signaling pathway regulator): Apc<Min>/Apc<+> PMID:20084116
- Tmem127 (transmembrane protein 127): Tmem127<tm1(KOMP)Wtsi>/Tmem127<tm1(KOMP)Wtsi>
- Cd79b (CD79B antigen): Cd79b<m1Btlr>/Cd79b<m1Btlr>
- Ncf2 (neutrophil cytosolic factor 2): Ncf2<tm1a(EUCOMM)Wtsi>/Ncf2<tm1a(EUCOMM)Wtsi>
- Krt1 (keratin 1): Krt1<em1(IMPC)Ccpcz>/Krt1<em1(IMPC)Ccpcz>
- Duoxa2 (dual oxidase maturation factor 2): Duoxa2<tm1b(KOMP)Wtsi>/Duoxa2<tm1b(KOMP)Wtsi>
- Lep (leptin): Lep<ob>/Lep<ob> PMID:16998795
- Gmds (GDP-mannose 4, 6-dehydratase): Gmds<tm1a(KOMP)Wtsi>/Gmds<tm1a(KOMP)Wtsi>
- Gm36723 (predicted gene, 36723): Gm36723<em1Flv>/Gm36723<em1Flv> PMID:28930659
- Tbx21 (T-box 21): Tbx21<tm1Srnr>/Tbx21<+> PMID:16273099; Tbx21<duane>/Tbx21<duane> PMID:19808259
- m3Hefl: m3Hefl/m3Hefl PMID:17767948
- H2-Q10 (histocompatibility 2, Q region locus 10): H2-Q10<tm1.1(KOMP)Mbp>/H2-Q10<tm1.1(KOMP)Mbp> PMID:30537346
- Tox (thymocyte selection-associated high mobility group box): Tox<tm1.1Kay>/Tox<tm1.1Kay> PMID:20818394
- Il15ra (interleukin 15 receptor, alpha chain): Il15ra<tm1Ama>/Il15ra<tm1Ama> PMID:14607906; Il15ra<tm1Wjl>/Il15ra<tm1Wjl> PMID:18796634; Il15ra<tm1.1Nsl>/Il15ra<tm1.1Nsl> PMID:11777964
- Cxcr4 (C-X-C motif chemokine receptor 4): Cxcr4<tm1.1Bala>/Cxcr4<+> PMID:21911833
- Trex1 (three prime repair exonuclease 1): Trex1<em1(IMPC)Ccpcz>/Trex1<em1(IMPC)Ccpcz>
- Gab3 (growth factor receptor bound protein 2-associated protein 3): Gab3<em1Khoe>/Gab3<em1Khoe> PMID:31375526; Gab3<m1Khoe>/Gab3<m1Khoe> PMID:31375526
- Snrnp40 (small nuclear ribonucleoprotein 40 (U5)): Snrnp40<em1Btlr>/Snrnp40<swp> PMID:31427773
- Il18bp (interleukin 18 binding protein): Il18bp<tm1(KOMP)Vlcg>/Il18bp<tm1(KOMP)Vlcg> PMID:28900426
- Il2rb (interleukin 2 receptor, beta chain): Il2rb<M3Btlr>/Il2rb<M3Btlr>
- Dkk3 (dickkopf WNT signaling pathway inhibitor 3): Dkk3<tm1Cni>/Dkk3<tm1Cni> PMID:16508007
- Nlrp1a (NLR family, pyrin domain containing 1A): Nlrp1a<m1Btlr>/Nlrp1a<m1Btlr>; Nlrp1a<m2Btlr>/Nlrp1a<m2Btlr>
- Atf2 (activating transcription factor 2): Atf2<Tg(Gzma-Klra1)7Wum>/Atf2<+> PMID:10694580
- Zeb1 (zinc finger E-box binding homeobox 1): Zeb1<m1Btlr>/Zeb1<m1Btlr> PMID:22761313
- Stat5b (signal transducer and activator of transcription 5B): Stat5b<tm1Hwd>/Stat5b<tm1Hwd> PMID:9841920
- Nlk (nemo like kinase): Nlk<tm1Tbo>/Nlk<tm1Tbo> PMID:11745377
- Stat1 (signal transducer and activator of transcription 1): Stat1<m4Btlr>/Stat1<m4Btlr>
- Ets1 (Ets proto-oncogene 1, transcription factor): Ets1<tm2Jml>/Ets1<tm2Jml> PMID:9806641
- Gimap5 (GTPase, IMAP family member 5): Gimap5<tm1Wlr>/Gimap5<tm1Wlr> PMID:18796632; Gimap5<m1Btlr>/Gimap5<m1Btlr> PMID:20190135
- Ncr1 (natural cytotoxicity triggering receptor 1): Ncr1<tm1Oman>/Ncr1<tm1Oman> PMID:16565719
- Gm26330 (predicted gene, 26330): Gm26330<em1Liuq>/Gm26330<em1Liuq> PMID:37329887
- Prkce (protein kinase C, epsilon): Prkce<m1Btlr>/Prkce<m1Btlr>
- Nfkb1 (nuclear factor of kappa light polypeptide gene enhancer in B cells 1, p105): Nfkb1<tm1a(KOMP)Wtsi>/Nfkb1<tm1a(KOMP)Wtsi> PMID:24652767
- Dock2 (dedicator of cyto-kinesis 2): Dock2<m11Btlr>/Dock2<m11Btlr>
- Atp13a5 (ATPase type 13A5): Atp13a5<tm1Lex>/Atp13a5<tm1Lex>
- Txnip (thioredoxin interacting protein): Txnip<tm1Yu>/Txnip<tm1Yu> PMID:15723808
- Ccr5 (C-C motif chemokine receptor 5): Ccr5<tm1Kuz>/Ccr5<tm1Kuz> PMID:18259609
- 2810408A11Rik (RIKEN cDNA 2810408A11 gene): 2810408A11Rik<tm1a(EUCOMM)Wtsi>/2810408A11Rik<tm1a(EUCOMM)Wtsi>
- Ifnar2 (interferon (alpha and beta) receptor 2): Ifnar2<tm1Pjh>/Ifnar2<tm1Pjh> PMID:17548588
- Samd3 (sterile alpha motif domain containing 3): Samd3<tm1.1(HBEGF)Wfkr>/Samd3<+> PMID:34626120
- Npc2 (NPC intracellular cholesterol transporter 2): Npc2<tm1Plob>/Npc2<tm1Plob> PMID:17389239
- Parvb (parvin, beta): Parvb<tm1a(EUCOMM)Wtsi>/Parvb<tm1a(EUCOMM)Wtsi>
- Ifne (interferon epsilon): Ifne<tm1.2Pjh>/Ifne<tm1.2Pjh> PMID:23449591
- Elf4 (E74 like ETS transcription factor 4): Elf4<tm1Nim>/Elf4<tm1Nim> PMID:12387738
- S1pr1 (sphingosine-1-phosphate receptor 1): S1pr1<tm1Rlp>/S1pr1<tm1Rlp> PMID:19808259
- Inpp5d (inositol polyphosphate-5-phosphatase D): Inpp5d<M3Btlr>/Inpp5d<+>; Inpp5d<m5Btlr>/Inpp5d<m5Btlr>
- Cog6 (component of oligomeric golgi complex 6): Cog6<tm1a(EUCOMM)Wtsi>/Cog6<tm1a(EUCOMM)Wtsi>
- Stat5a (signal transducer and activator of transcription 5A): Stat5a<tm1Mam>/Stat5a<tm1Mam> PMID:9841920
- Ppic (peptidylprolyl isomerase C): Ppic<em1Igc>/Ppic<em1Igc> PMID:33864384
- Ebf1 (early B cell factor 1): Ebf1<M4Btlr>/Ebf1<M4Btlr>
- Il15 (interleukin 15): Il15<tm1Imx>/Il15<tm1Imx> PMID:10704459; Il15<m1Hwata>/Il15<m1Hwata> PMID:22346732
- Psmb10 (proteasome (prosome, macropain) subunit, beta type 10): Psmb10<Tub6>/Psmb10<Tub6> PMID:29654304; Psmb10<tm1Mgro>/Psmb10<Tub6> PMID:29654304
- Ifnar1 (interferon (alpha and beta) receptor 1): Ifnar1<tm1Pjh>/Ifnar1<tm1Pjh> PMID:17548588
- Cx3cr1 (C-X3-C motif chemokine receptor 1): Cx3cr1<tm1Litt>/Cx3cr1<tm1Litt> PMID:16675847
- Nipal3 (NIPA-like domain containing 3): Nipal3<tm1Pbfd>/Nipal3<tm1Pbfd> PMID:19738379
- Aim2 (absent in melanoma 2): Aim2<Gt(CSG445)Byg>/Aim2<Gt(CSG445)Byg> PMID:20351692
- Zbtb1 (zinc finger and BTB domain containing 1): Zbtb1<m1Btlr>/Zbtb1<m1Btlr> PMID:22201126
- Id2 (inhibitor of DNA binding 2): Id2<tm1Yyk>/Id2<tm1Yyk> PMID:10067894
- Ptprc (protein tyrosine phosphatase receptor type C): Ptprc<M9Btlr>/Ptprc<M9Btlr>
- Nr1d1 (nuclear receptor subfamily 1, group D, member 1): Nr1d1<tm1(KOMP)Vlcg>/Nr1d1<tm1(KOMP)Vlcg>
- Arpc1b (actin related protein 2/3 complex, subunit 1B): Arpc1b<tm1a(EUCOMM)Wtsi>/Arpc1b<tm1a(EUCOMM)Wtsi>
- Card11 (caspase recruitment domain family, member 11): Card11<tm1Pngr>/Card11<tm1Pngr> PMID:12818158; Card11<m1Btlr>/Card11<m1Btlr> PMID:19260764
- Nckap1l (NCK associated protein 1 like): Nckap1l<m1Btlr>/Nckap1l<m1Btlr>
- Elmo1 (engulfment and cell motility 1): Elmo1<m3Btlr>/Elmo1<m3Btlr>
- Parp1 (poly (ADP-ribose) polymerase family, member 1): Parp1<tm1b(EUCOMM)Hmgu>/Parp1<tm1b(EUCOMM)Hmgu>
- Nub1 (negative regulator of ubiquitin-like proteins 1): Nub1<tm1b(EUCOMM)Hmgu>/Nub1<tm1b(EUCOMM)Hmgu>
- Rorc (RAR-related orphan receptor gamma): Rorc<tm2Litt>/Rorc<tm2Litt> PMID:19084435
- Ltbr (lymphotoxin B receptor): Ltbr<m4Btlr>/Ltbr<m4Btlr>
- Kmt2e (lysine (K)-specific methyltransferase 2E): Kmt2e<tm1Nik>/Kmt2e<tm1Nik> PMID:18818388
- Prkdc (protein kinase, DNA activated, catalytic polypeptide): Prkdc<scid>/Prkdc<scid> PMID:7995938
- Trdmt1 (tRNA aspartic acid methyltransferase 1): Trdmt1<Gt(OST19279)Lex>/Trdmt1<Gt(OST19279)Lex>
- Lta (lymphotoxin A): Lta<hlb382>/Lta<hlb382> PMID:18384745
- Pgf (placental growth factor): Pgf<em1(IMPC)Ccpcz>/Pgf<em1(IMPC)Ccpcz>
- Flt3 (FMS-like tyrosine kinase 3): Flt3<m1Btlr>/Flt3<m1Btlr> PMID:20457904; Flt3<em1(IMPC)Ccpcz>/Flt3<em1(IMPC)Ccpcz>
- Tcf3 (transcription factor 3): Tcf3<tm2Cmu>/Tcf3<tm2Cmu> PMID:16365147
- Tmprss6 (transmembrane serine protease 6): Tmprss6<tm1b(EUCOMM)Wtsi>/Tmprss6<tm1b(EUCOMM)Wtsi>
- Glb1l2 (galactosidase, beta 1-like 2): Glb1l2<tm1Lex>/Glb1l2<tm1Lex>
- Nfkb2 (nuclear factor of kappa light polypeptide gene enhancer in B cells 2, p49/p100): Nfkb2<m3Btlr>/Nfkb2<m3Btlr>
- Ebi3 (Epstein-Barr virus induced gene 3): Ebi3<tm1Rsb>/Ebi3<tm1Rsb> PMID:12482940
- Lmbr1l (limb region 1 like): Lmbr1l<m1Btlr>/Lmbr1l<m1Btlr> PMID:31073040
- Irf1 (interferon regulatory factor 1): Irf1<M1Btlr>/Irf1<M1Btlr>; Irf1<M1Btlr>/Irf1<+>; Irf1<m2Btlr>/Irf1<m2Btlr>
- Ddx52 (DExD box helicase 52): Ddx52<tm1a(EUCOMM)Wtsi>/Ddx52<+>
- Spink14 (serine peptidase inhibitor, Kazal type 14): Spink14<tm1e(KOMP)Wtsi>/Spink14<tm1e(KOMP)Wtsi>
- Flt3l (FMS-like tyrosine kinase 3 ligand): Flt3l<tm1Imx>/Flt3l<tm1Imx> PMID:10828034; Flt3l<tm1Imx>/Flt3l<tm1Imx> PMID:22615130
- m1Nish: X/m1Nish PMID:23690476
- Was (Wiskott-Aldrich syndrome): Was<tm1Sbs>/Was<tm1Sbs> PMID:19805221; Was<tm1Itl>/Was<tm1Itl> PMID:19805221; Was<tm1Itl>/Y PMID:19805221; 3 more
- Pycard (PYD and CARD domain containing): Pycard<tm1Flv>/Pycard<tm1Flv> PMID:20351692
- Eomes (eomesodermin): Eomes<tm1Apr>/Eomes<+> PMID:16273099
- Nfil3 (nuclear factor, interleukin 3, regulated): Nfil3<tm1.1Brad>/Nfil3<tm1.1Brad> PMID:19749763; Nfil3<tm1.1Brad>/Nfil3<+> PMID:19749763; Nfil3<tm1Look>/Nfil3<tm1Look> PMID:19995955; 1 more
- Sik3 (SIK family kinase 3): Sik3<tm1a(EUCOMM)Hmgu>/Sik3<tm1a(EUCOMM)Hmgu>
- Jak3 (Janus kinase 3): Jak3<M1Pgrs>/Jak3<M1Pgrs> PMID:22363534; Jak3<m1Btlr>/Jak3<m1Btlr>; Jak3<m3Btlr>/Jak3<m3Btlr>

Further genes annotated to more specific terms (24):
Adap1, Adm, Arhgef1, Asb2, Bach2, Calcrl, Cbs, Cnot4, Dph6, Fbxw26, Ferry3, Hcst, Ikzf1, Il2rg, Il6, Kctd9, Pclaf, Prkab1, Rwdd1, Spink6, Tent5a, Trappc9, Tyrobp, Ube3c

Identifier: MP:0008045
Synonyms: decreased natural killer cell number; reduced natural killer cell number; reduced NK cell number
Parent terms: is a decreased lymphocyte cell number; is a abnormal NK cell number
Child terms with annotated genes: absent NK cells (5); decreased uterine NK cell number (7); decreased KLRG1-positive NK cell number (8); decreased memory-marker NK cell number (6); decreased immature NK cell number (9); decreased mature NK cell number (14)
